Organism: Homo sapiens
Source: Harmonizome dataset Reactome Pathways 2024
Set type: pathway
Association: protein-pathway associations from curated pathways
Measurement: association by literature curation

Genes (29):
COL4A6, CRYBA4, DEDD2, DNAJB1, DNAJB6, EEF1A1, FKBP4, GML, HDAC6, HSBP1, HSF1, HSP90AA1, HSP90AB1, HSPA1A, HSPA1B, HSPA1L, HSPA6, HSPH1, MRPL18, PTGES3, RLN1, RPA1, RPA2, RPA3, SERPINH1,
TNFRSF21, UBB, VCP, YWHAE

Set: HSF1 activation
Link: https://reactome.org/PathwayBrowser/#/R-HSA-3371511
